Organism: Caenorhabditis elegans
Source: Gene Ontology annotations
Aspect: biological process
Evidence codes: IMP mutant phenotype

Genes annotated directly (1):
- mei-1 (Meiotic spindle formation protein mei-1): involved in, IMP PMID:8027178

Further genes annotated to more specific terms (23):
- ani-1 (Anillin-like protein 1)
- atx-2 (Ataxin-2 homolog;Sm domain-containing protein)
- cdc-14 (Tyrosine-protein phosphatase cdc-14)
- csc-1 (Chromosome segregation and cytokinesis defective protein 1)
- cyk-4 (Rac GTPase-activating protein 1)
- cyp-31A2 (CYtochrome P450 family)
- cyp-31A3 (CYtochrome P450 family)
- egg-3 (Protein tyrosine phosphatase-like protein egg-3)
- egg-4 (Inactive protein-tyrosine phosphatase egg-4)
- egg-5 (Inactive protein-tyrosine phosphatase egg-5)
- fzy-1 (WD repeat-containing protein fzy-1)
- gskl-1 (Protein kinase domain-containing protein;Putative serine/threonine-protein kinase gskl-1)
- ify-1 (Securin-like protein)
- kca-1 (Kinesin Cargo Adaptor)
- klc-1 (Kinesin light chain)
- klc-2 (Kinesin light chain)
- meic-1 (Gamma-tubulin complex component)
- plk-1 (Serine/threonine-protein kinase plk-1)
- ppfr-1 (Serine/threonine-protein phosphatase 4 regulatory subunit 1)
- rack-1 (Small ribosomal subunit protein RACK1)
- sep-1 (Separin homolog sep-1)
- unc-116 (Kinesin heavy chain)
- zen-4 (Kinesin-like protein)

GO term: female meiotic nuclear division
A cell cycle process by which the cell nucleus divides as part of a meiotic cell cycle in the female germline.
Identifier: GO:0007143
Parent terms: is a meiotic nuclear division; part of female gamete generation
Child terms with annotated genes: female meiosis I (1); female meiosis II (2); polar body extrusion after meiotic divisions (21)
